Gene list: ANGPT1-related hereditary angioedema with normal C1Inh ORPHA:537891
Species: Homo sapiens
Database: Enrichr library Orphanet Augmented 2021
Set type: genes associated with a disease
Resource: http://www.orphadata.org/

Genes (101):
- ABCA8 (ATP binding cassette subfamily A member 8)
- ADAM33 (ADAM metallopeptidase domain 33)
- ADAMTS5 (ADAM metallopeptidase with thrombospondin type 1 motif 5)
- ADAMTSL1 (ADAMTS like 1)
- ADGRL4 (adhesion G protein-coupled receptor L4)
- ANGPT1 (angiopoietin 1)
- ARHGAP6 (Rho GTPase activating protein 6)
- BICC1 (BicC family RNA binding protein 1)
- BMPER (BMP binding endothelial regulator)
- BNC2 (basonuclin zinc finger protein 2)
- CALD1 (caldesmon 1)
- CALHM5 (calcium homeostasis modulator family member 5)
- CAVIN2 (caveolae associated protein 2)
- CCDC80 (coiled-coil domain containing 80)
- CCN4 (cellular communication network factor 4)
- CDH11 (cadherin 11)
- CDK15 (cyclin dependent kinase 15)
- CFH (complement factor H)
- CLMP (CXADR like cell adhesion molecule)
- CNN1 (calponin 1)
- CNRIP1 (cannabinoid receptor interacting protein 1)
- COL14A1 (collagen type XIV alpha 1 chain)
- COL15A1 (collagen type XV alpha 1 chain)
- COL1A2 (collagen type I alpha 2 chain)
- COL3A1 (collagen type III alpha 1 chain)
- COL6A3 (collagen type VI alpha 3 chain)
- COL8A1 (collagen type VIII alpha 1 chain)
- CPED1 (cadherin like and PC-esterase domain containing 1)
- CYBRD1 (cytochrome b reductase 1)
- DAB2 (DAB adaptor protein 2)
- DCN (decorin)
- DDR2 (discoidin domain receptor tyrosine kinase 2)
- DLC1 (DLC1 Rho GTPase activating protein)
- DSEL (dermatan sulfate epimerase like)
- ELN (elastin)
- FAM180A (family with sequence similarity 180 member A)
- FAP (fibroblast activation protein alpha)
- FAT4 (FAT atypical cadherin 4)
- FBN1 (fibrillin 1)
- FGF7 (fibroblast growth factor 7)
- FIBIN (fin bud initiation factor homolog)
- FSTL1 (follistatin like 1)
- GALNT15 (polypeptide N-acetylgalactosaminyltransferase 15)
- GNB4 (G protein subunit beta 4)
- GNG11 (G protein subunit gamma 11)
- HGF (hepatocyte growth factor)
- IGFBP7 (insulin like growth factor binding protein 7)
- IRAG1 (inositol 1,4,5-triphosphate receptor associated 1)
- ITGA11 (integrin subunit alpha 11)
- KCNT2 (potassium sodium-activated channel subfamily T member 2)
- LAMA2 (laminin subunit alpha 2)
- LAMA4 (laminin subunit alpha 4)
- LDB2 (LIM domain binding 2)
- LEPR (leptin receptor)
- LEPROT (leptin receptor overlapping transcript)
- LMOD1 (leiomodin 1)
- LOX (lysyl oxidase)
- LTBP1 (latent transforming growth factor beta binding protein 1)
- LUM (lumican)
- MAP1A (microtubule associated protein 1A)
- MEDAG (mesenteric estrogen dependent adipogenesis)
- MEIS1 (Meis homeobox 1)
- MFAP4 (microfibril associated protein 4)
- MMP2 (matrix metallopeptidase 2)
- MSRB3 (methionine sulfoxide reductase B3)
- MYCT1 (MYC target 1)
- MYLK (myosin light chain kinase)
- NEXN (nexilin F-actin binding protein)
- NID2 (nidogen 2)
- NNMT (nicotinamide N-methyltransferase)
- NPR3 (natriuretic peptide receptor 3)
- PAPPA (pappalysin 1)
- PCDH18 (protocadherin 18)
- PDE3A (phosphodiesterase 3A)
- PDE5A (phosphodiesterase 5A)
- PDGFC (platelet derived growth factor C)
- PDGFD (platelet derived growth factor D)
- PDGFRA (platelet derived growth factor receptor alpha)
- PDGFRB (platelet derived growth factor receptor beta)
- PEAR1 (platelet endothelial aggregation receptor 1)
- PLSCR4 (phospholipid scramblase 4)
- POSTN (periostin)
- PRKG1 (protein kinase cGMP-dependent 1)
- PRR16 (proline rich 16)
- PRRX1 (paired related homeobox 1)
- RBMS3 (RNA binding motif single stranded interacting protein 3)
- RHOBTB1 (Rho related BTB domain containing 1)
- RUNX1T1 (RUNX1 partner transcriptional co-repressor 1)
- SGCD (sarcoglycan delta)
- SMIM10 (small integral membrane protein 10)
- SPARC (secreted protein acidic and cysteine rich)
- STON1 (stonin 1)
- SVEP1 (sushi, von Willebrand factor type A, EGF and pentraxin domain containing 1)
- TEK (TEK receptor tyrosine kinase)
- TNS1 (tensin 1)
- TRPC6 (transient receptor potential cation channel subfamily C member 6)
- VCAN (versican)
- VGLL3 (vestigial like family member 3)
- ZEB2 (zinc finger E-box binding homeobox 2)
- ZNF385D (zinc finger protein 385D)
- ZNF521 (zinc finger protein 521)
